# Abnormal Brain Ventricle Morphology MP:0000822

Organism: Mus musculus
Source: Enrichr library MGI Mammalian Phenotype Level 4 2024
Set type: genes associated with a phenotype
Resource: http://www.informatics.jax.org/

Genes (22):
Aga Akt3 Apaf1 Bex3 Casp9 Ccp110 Cdon Cep55 Cfap206 Cwh43 Dscam Foxj1 Hsf1 Htt L1cam Pak1ip1 Pax3 Plxnb2 Slc4a10 Trim71 Vangl2 Wasf2
